Set: Glaucoma
Species: Homo sapiens
Database: Enrichr library DisGeNET
Set type: genes associated with a disease
Resource: https://www.disgenet.org

Genes (379):
AAVS1 ABCA1 ABCA4 ACE2 ADAMTS10 ADAMTS16 ADAMTS17 ADAMTS3 ADAMTSL1 ADRB2 AGBL5 AGK AGT AHI1 AICDA ANGPTL7 ANKLE2 ANTXR1 ANXA3 APOE AQP4 ARHGEF12 ARHGEF18 ARL2BP ARL6
ARSB ASB10 ATF2 ATOH7 ATR ATRIP B3GALNT2 B3GLCT B4GAT1 BAD BAK1 BAX BBS2 BCL2 BCL2L1 BCOR BDNF BECN1 BEST1 BEX3 BIRC6 BMP4 BUB1 BUB1B BUB3
C1QA CA12 CA2 CA4 CA5A CADPS CANT1 CASP3 CAV1 CAV2 CBS CCBE1 CCN2 CCND2 CD5L CD69 CDC7 CDHR1 CDKN1A CDKN1B CDKN2A CDKN2B CDKN2B-AS1 CDSN CEBPB
CENPE CEP152 CEP57 CERKL CFAP418 CHST14 CLDN5 CLRN1 CLU CNGA1 CNGB1 CNTF COCH COL11A1 COL2A1 COL3A1 COL4A1 COL5A1 CP CPAP CRB1 CREBBP CRISP2 CRMP1 CRPPA
CRX CRYAA CSTA CYP1B1 CYP2B6 DAG1 DAPK2 DBA2 DENR DERA DHDDS DHRS9 DMXL1 DNAJC24 DNM1L DNMT1 EBP EDN1 EDN2 EDNRA EDNRB ELN ELOVL5 ELP4 EP300
EPO EPOR EYS FAM161A FANCF FAS FAT4 FBN1 FKRP FKTN FN1 FOXC1 FOXC2 FOXE3 FSCN2 FST GJA1 GJB3 GJB4 GLA GLC1B GLC1C GLC1I GLC1L GLC1Q
GLC3B GLCCI1 GMPPB GNAQ GSTK1 GSTM1 GSTM2 GSTM3 GSTP1 GSTT1 GUCA1B HGSNAT HLA-DQB1 HLA-DRB1 HPGDS HSP90B1 ICA1 IDH3B IDUA IFIH1 IFNA1 IFNA13 IFT140 IFT172 IGF1
IL17B IL1A IL1B IL20 IL20RB IL6 IMPDH1 IMPG2 KDSR KIZ KLHL7 LARGE1 LGR4 LINGO1 LMX1B LOXL1 LOXL1-AS1 LRAT LTBP2 LTBP3 MAK MAPK3 MAS1 MASP1 MERTK
MFRP MGP MIR483 MMP1 MMP3 MMRN1 MTHFR MTMR2 MVB12B MYLK MYOC NAA10 NCAM1 NCK2 NDP NEDD9 NEK2 NFKB1 NGF NGFR NHS NOD2 NOS2 NOS3 NPPA
NR2E3 NR3C1 NRL NTF3 NTRK1 NTRK2 OCLM OCRL OFD1 OPA1 OPTN OVOL2 PADI2 PAK5 PAX6 PCARE PCNT PDE6A PDE6B PDE6G PDIA5 PEX1 PEX13 PEX5 PIK3R1
PITX2 PLEKHA7 PLK4 PLOD1 PLXDC2 POMGNT1 POMGNT2 POMK POMT1 POMT2 POU6F2 PRCD PRDX6 PRG4 PROM1 PRPF3 PRPF31 PRPF4 PRPF6 PRPF8 PRPH2 PRSS55 PRSS56 PTCH1 PTCH2
PTGER2 PTGER3 PTGFR PTPN22 PUS1 RBBP8 RBFOX1 RBP3 RDH12 RECQL4 REEP6 RFTN1 RGR RHO RIGI RLBP1 RNU1-1 RNU4ATAC ROM1 RP1 RP2 RP9 RPE65 RPGR RPGRIP1
RPS19 RS1 RXYLT1 SAA1 SAA2 SAA@ SAG SALL1 SBF2 SCAPER SDR9C7 SEMA4A SFRP1 SIX1 SIX6 SLC12A9 SLC1A3 SLC4A4 SLC7A14 SLCO6A1 SMAD4 SNCG SNRNP200 SPAG11A SPAG11B
SPARC SPATA7 SPZ1 SRBD1 SUFU TBC1D20 TBK1 TDRD7 TEK TFRC TGFB1 TGFB2 TGFBR1 TGFBR3 TGM2 THBS1 TLR4 TMCO1 TMEM182 TMEM98 TMTC2 TNF TOPORS TP53 TRAIP
TRIM44 TRIP13 TRPM3 TTC8 TTR TUB TULP1 TXN TXNIP TXNRD2 TYRP1 USH2A USP9X UTRN VAV2 VAV3 VCAN VEGFA VSX1 VTN WDR36 WFS1 WT1 WWTR1 XIAP
XYLT1 YARS2 ZNF408 ZNF513
